nitrogen utilization
Candida albicans SC5314, Gene Ontology annotations

A series of processes that forms an integrated mechanism by which a cell or an organism detects the depletion of primary nitrogen source, usually ammonia, and then activates genes to scavenge the last traces of the primary nitrogen source and to transport and metabolize alternative nitrogen sources. The utilization process begins when the cell or organism detects nitrogen levels, includes the activation of genes whose products detect, transport or metabolize nitrogen-containing substances, and ends when nitrogen is incorporated into the cell or organism's metabolism.

Identifier: GO:0019740
Parent terms: is a response to nutrient levels; is a intracellular nitrogen homeostasis
Child terms with annotated genes: ammonia assimilation cycle (3)
Aspect: biological process
Evidence codes: IEA electronic annotation; IGI genetic interaction; IMP mutant phenotype

Genes annotated directly (9):
- ARG81 (Arg81p): acts upstream of or within, IMP PMID:20041210
- DUR1,2 (bifunctional urea carboxylase/allophanate hydrolase): acts upstream of or within, IMP PMID:19188358
- GAP1 (Gap1p): acts upstream of or within, IEA
- GAP2 (amino acid permease): acts upstream of or within, IEA
- OPT1 (oligopeptide transporter): acts upstream of or within, IGI with CGD:CAL0003352, CGD:CAL0006407, CGD:CAL0001200, CGD:CAL0001204 PMID:16629678
- OPT2 (Opt2p): acts upstream of or within, IGI with CGD:CAL0006407, CGD:CAL0001200, CGD:CAL0001204, CGD:CAL0003352 PMID:16629678
- OPT3 (Opt3p): acts upstream of or within, IGI with CGD:CAL0003352, CGD:CAL0006407, CGD:CAL0001200, CGD:CAL0001204 PMID:16629678
- OPT4 (Opt4p): acts upstream of or within, IGI with CGD:CAL0001200, CGD:CAL0002526, CGD:CAL0006407, CGD:CAL0003352 PMID:16629678
- UGA3 (Uga3p): acts upstream of or within, IMP PMID:20041210

Further genes annotated to more specific terms (3):
- GDH3 (glutamate dehydrogenase (NADP(+)))
- GLN1 (glutamate--ammonia ligase)
- GLT1 (glutamate synthase (NADH))
